diolein transacylation activity
Homo sapiens, Gene Ontology annotations

Catalysis of the reaction: diolein + mono-olein = triolein + glycerol. Mono-olein, also known as mono-oleoylglycerol, is the monoglyceride formed from oleic acid, 9-octodecenoic acid; diolein is also known as dioleoylglycerol, and triolein as trioleoylglycerol and olein.

Identifier: GO:0051265
Synonyms: acyl-CoA-independent diolein transacylation; dioleoylglycerol O-acyltransferase activity; dioleoylglycerol transacylase activity; DOG transacylation
Parent terms: is a acylglycerol O-acyltransferase activity
Aspect: molecular function
Evidence codes: IBA biological aspect of ancestor; IDA direct assay

Genes annotated directly (4):
- PNPLA2 (patatin like domain 2, triacylglycerol lipase): enables, IDA PMID:15364929; IBA
- PNPLA3 (patatin like domain 3, 1-acylglycerol-3-phosphate O-acyltransferase): enables, IDA PMID:15364929; IBA
- PNPLA4 (patatin like domain 4, phospholipase and triacylglycerol lipase): enables, IDA PMID:15364929; IBA
- PNPLA5 (patatin like domain 5, triacylglycerol lipase): enables, IBA
